Organism: Homo sapiens
Source: Harmonizome dataset GeneRIF Biological Term Annotations
Set type: biological term
Association: gene-biological term associations from literature-supported statements describing functions of genes
Measurement: association by literature curation

Genes (73):
ADAM12, ADAM33, ALOX15, APC, AR, BCL2, BIRC5, BRCA1, BTC, CAV1, CCND1, CCND2, CD34, CDH1, CDKN2A, CHEK2, CLDN4, CTNNA1, CTNNB1, CTNND1, CX3CR1, DAB1, ERBB2, ESR1, ESR2,
EZH2, FGFR1, FHIT, GABARAP, GHRHR, GNAS, HIF1A, HSP90AA1, IL10, ITGB1, KRT5, LILRB2, MME, MMP11, MMP9, MST1R, MUC1, MUC2, MUC5AC, MUTYH, NKX3-1, PARVA, PDX1, PGR, PIK3CA,
PLAUR, PLEKHA7, PNPLA3, PRLR, PTGS2, RARB, RASSF1, RBP1, ROCK1, SCGB3A1, SLC22A1, SLC22A2, SLC22A3, STK11, TFF1, TFF2, TOP2A, TP53, TRPS1, TWIST1, WDR77, YAP1, ZBTB33

Gene list: lobular
